Organism: Homo sapiens
Source: Enrichr library huMAP
Set type: proteins that physically interact with the named protein or belong to its complex
Resource: http://proteincomplexes.org/

Genes (17):
- SMARCD3 (SWI/SNF related BAF chromatin remodeling complex subunit D3)
- BCL7B (BAF chromatin remodeling complex subunit BCL7B)
- SMARCD2 (SWI/SNF related BAF chromatin remodeling complex subunit D2)
- SMARCD1 (SWI/SNF related BAF chromatin remodeling complex subunit D1)
- DPF2 (double PHD fingers 2)
- TOP2B (DNA topoisomerase II beta)
- PBRM1 (polybromo 1)
- ARID2 (AT-rich interaction domain 2)
- SMARCA4 (SWI/SNF related BAF chromatin remodeling complex subunit ATPase 4)
- ARID1A (AT-rich interaction domain 1A)
- SMARCE1 (SWI/SNF related BAF chromatin remodeling complex subunit E1)
- TBL1XR1 (TBL1X/Y related 1)
- SMARCA2 (SWI/SNF related BAF chromatin remodeling complex subunit ATPase 2)
- BRD7 (bromodomain containing 7)
- ACTL6A (actin like 6A)
- DPF3 (double PHD fingers 3)
- BCL7C (BAF chromatin remodeling complex subunit BCL7C)

Gene set: SMARCC2
